# hypertrophic cardiomyopathy

Organism: Xenopus tropicalis
Source: Alliance of Genome Resources disease annotations
Evidence codes: IEA electronic annotation

An intrinsic cardiomyopathy that is characterized by abnormal thickening (hypertrophy) of the heart without any obvious cause.

Associated genes (90):
- hmox1 (heme oxygenase 1): marker via orthology, IEA based on Hmox1 (Rno)
- lamp2 (lysosomal-associated membrane protein 2): implicated via orthology, IEA based on LAMP2 (Hsa), Lamp2 (Rno)
- jph2 (junctophilin 2): marker via orthology, IEA based on Jph2 (Rno)
- retn.3 (resistin, gene 3): implicated via orthology, IEA based on RETN (Hsa)
- adgrl4 (adhesion G protein-coupled receptor L4): marker via orthology, IEA based on ADGRL4 (Hsa)
- tnnt2 (troponin T2, cardiac type): implicated via orthology, IEA based on TNNT2 (Hsa), tnnt2a (Dre)
- LOC100494743 (intercellular adhesion molecule 5): marker via orthology, IEA based on Icam1 (Rno)
- ctsl (cathepsin L): implicated via orthology, IEA based on CTSL (Hsa)
- cd36 (CD36 molecule (CD36 blood group)): marker via orthology, IEA based on Cd36 (Rno)
- edn1 (endothelin 1): marker via orthology, IEA based on Edn1 (Rno)
- wdr1 (WD repeat domain 1): implicated via orthology, IEA based on AIP1 (Sce)
- slc25a4 (solute carrier family 25 member 4): implicated via orthology, IEA based on PET9 (Sce), SLC25A4 (Hsa)
- nras (neuroblastoma RAS viral (v-ras) oncogene homolog): implicated via orthology, IEA based on Ras85D (Dme)
- actg1 (actin gamma 1): implicated via orthology, IEA based on Act57B (Dme)
- trmt5 (tRNA methyltransferase 5): implicated via orthology, IEA based on TRM5 (Sce)
- pepd (peptidase D): implicated via orthology, IEA based on Pepd (Mmu)
- cav1 (caveolin 1): implicated via orthology, IEA based on Cav1 (Mmu)
- map3k7 (mitogen-activated protein kinase kinase kinase 7): marker via orthology, IEA based on MAP3K7 (Hsa)
- cacnb2 (calcium channel, voltage-dependent, beta 2 subunit): implicated via orthology, IEA based on CACNB2 (Hsa)
- ctf1 (cardiotrophin 1): marker via orthology, IEA based on Ctf1 (Rno)
- mypn (myopalladin): implicated via orthology, IEA based on MYPN (Hsa)
- cyp1b1 (cytochrome P450 family 1 subfamily B member 1): marker via orthology, IEA based on Cyp1b1 (Rno)
- cacna1c (calcium channel, voltage-dependent, L type, alpha 1C subunit): implicated via orthology, IEA based on CACNA1C (Hsa)
- sco2 (synthesis of cytochrome C oxidase 2): implicated via orthology, IEA based on SCO1 (Sce), SCO2 (Hsa)
- mmp1 (matrix metallopeptidase 1): implicated via orthology, IEA based on MMP1 (Hsa)
- erbb2 (erb-b2 receptor tyrosine kinase 2): implicated via orthology, IEA based on Erbb2 (Rno)
- capn2 (calpain 2): marker via orthology, IEA based on Capn2 (Rno)
- ctsg (cathepsin G): implicated via orthology, IEA based on CMA1 (Hsa)
- cav3.2 (caveolin 3, gene 2): implicated via orthology, IEA based on Cav3 (Mmu)
- tnni3 (troponin I3, cardiac type): implicated via orthology, IEA based on TNNI3 (Hsa)
- ahr (aryl hydrocarbon receptor): implicated via orthology, IEA based on Ahr (Rno)
- ptpn11 (protein tyrosine phosphatase, non-receptor type 11): implicated via orthology, IEA based on Ptpn11 (Mmu)
- orai1 (ORAI calcium release-activated calcium modulator 1): implicated via orthology, IEA based on Orai (Dme)
- stim1 (stromal interaction molecule 1): implicated via orthology, IEA based on Stim (Dme)
- klhl41 (kelch like family member 41): marker via orthology, IEA based on KLHL41 (Hsa)
- sco1 (synthesis of cytochrome C oxidase 1): implicated via orthology, IEA based on SCO1 (Sce)
- casp3.2 (caspase 3, gene 2): marker via orthology, IEA based on Casp3 (Rno)
- dnmt1 (DNA methyltransferase 1): marker via orthology, IEA based on DNMT1 (Hsa)
- bcl2 (B-cell CLL/lymphoma 2): marker via orthology, IEA based on BCL2 (Hsa), Bcl2 (Rno)
- myh7b (myosin, heavy chain 7B, cardiac muscle, beta): implicated via orthology, IEA based on MYH7B (Hsa), Myh7b (Rno)
- agt (angiotensinogen): implicated via orthology, IEA based on AGT (Hsa)
- nppa (natriuretic peptide A): marker via orthology, IEA based on Nppa (Rno)
- myh15 (myosin heavy chain 15): implicated via orthology, IEA based on Myh7b (Rno)
- pkd1 (polycystin 1, transient receptor potential channel interacting): implicated via orthology, IEA based on Pkd1 (Mmu)
- cox15 (cytochrome c oxidase assembly homolog COX15): implicated via orthology, IEA based on COX15 (Hsa)
- cyp4f2 (cytochrome P450 family 4 subfamily F member 2): marker via orthology, IEA based on Cyp4f4 (Rno), Cyp4f5 (Rno)
- ankrd1 (ankyrin repeat domain 1 (cardiac muscle)): implicated via orthology, IEA based on ANKRD1 (Hsa)
- xirp1 (xin actin binding repeat containing 1): implicated via orthology, IEA based on Xirp1 (Mmu)
- mmp9.2 (matrix metallopeptidase 9 gene 2): marker via orthology, IEA based on MMP9 (Hsa)
- ndufs2 (NADH:ubiquinone oxidoreductase core subunit S2): implicated via orthology, IEA based on NDUFS2 (Hsa)
- tnnc1 (troponin C1, slow skeletal and cardiac type): implicated via orthology, IEA based on TNNC1 (Hsa)
- ndufa7 (NADH:ubiquinone oxidoreductase subunit A7): implicated via orthology, IEA based on ndufa7 (Dre)
- map1lc3a (microtubule associated protein 1 light chain 3 alpha): marker via orthology, IEA based on MAP1LC3A (Hsa)
- lztr1 (leucine zipper like post translational regulator 1): implicated via orthology, IEA based on LZTR1 (Hsa)
- kras (KRAS proto-oncogene, GTPase): implicated via orthology, IEA based on Ras85D (Dme)
- cox6b1 (cytochrome c oxidase subunit VIb polypeptide 1 (ubiquitous)): implicated via orthology, IEA based on COX12 (Sce)
- vcl (vinculin): implicated via orthology, IEA based on VCL (Hsa)
- gtpbp3 (GTP binding protein 3, mitochondrial): implicated via orthology, IEA based on gtpbp3 (Dre)
- cd36l (CD36 molecule (thrombospondin receptor)-like): marker via orthology, IEA based on Cd36 (Rno)
- mybpc3 (myosin binding protein C3): implicated via orthology, IEA based on MYBPC3 (Hsa)
- LOC100494903 (intercellular adhesion molecule 5): marker via orthology, IEA based on Icam1 (Rno)
- adm (adrenomedullin): marker via orthology, IEA based on Adm (Rno)
- htr2b (5-hydroxytryptamine (serotonin) receptor 2B, G protein-coupled): implicated via orthology, IEA based on Htr2b (Mmu)
- cav3 (caveolin 3, gene 1): implicated via orthology, IEA based on Cav3 (Mmu)
- ucn (urocortin): marker via orthology, IEA based on UCN (Hsa)
- slc25a5 (solute carrier family 25 member 5): implicated via orthology, IEA based on PET9 (Sce)
- LOC101730384 (stromal interaction molecule 2): implicated via orthology, IEA based on Stim (Dme)
- ace2 (angiotensin converting enzyme 2): marker via orthology, IEA based on ACE2 (Hsa)
- stim2 (stromal interaction molecule 2): implicated via orthology, IEA based on Stim (Dme)
- ace (angiotensin I converting enzyme): implicated via orthology, IEA based on ACE (Hsa)
- orai2 (ORAI calcium release-activated calcium modulator 2): implicated via orthology, IEA based on Orai (Dme)
- nmnat2 (nicotinamide nucleotide adenylyltransferase 2): marker via orthology, IEA based on Nmnat2 (Rno)
- fhl1 (four and a half LIM domains 1): marker via orthology, IEA based on FHL1 (Hsa)
- igf1 (insulin like growth factor 1): marker via orthology, IEA based on IGF1 (Hsa)
- mmp2 (matrix metallopeptidase 2): marker via orthology, IEA based on MMP2 (Hsa)
- actb (actin, beta): implicated via orthology, IEA based on Act57B (Dme)
- csrp3 (cysteine and glycine rich protein 3): implicated via orthology, IEA based on CSRP3 (Hsa), Csrp3 (Mmu)
- krasl (KRAS proto-oncogene, GTPase like): implicated via orthology, IEA based on Ras85D (Dme)
- timp2 (TIMP metallopeptidase inhibitor 2): marker via orthology, IEA based on TIMP2 (Hsa)
- becn1 (beclin 1, autophagy related): marker via orthology, IEA based on BECN1 (Hsa)
- sdhd (succinate dehydrogenase complex subunit D, integral membrane protein): implicated via orthology, IEA based on SDH4 (Sce)
- cs (citrate synthase): implicated via orthology, IEA based on CS (Hsa)
- igf1r (insulin like growth factor 1 receptor): marker via orthology, IEA based on IGF1R (Hsa)
- mtpn (myotrophin): implicated via orthology, IEA based on Mtpn (Mmu)
- cyp4f22 (cytochrome P450 family 4 subfamily F member 22): marker via orthology, IEA based on Cyp4f4 (Rno), Cyp4f5 (Rno)
- LOC100485637 (myosin-7): implicated via orthology, IEA based on MYH7 (Hsa)
- ephx2 (epoxide hydrolase 2, cytoplasmic): marker via orthology, IEA based on Ephx2 (Rno)
- hras (HRas proto-oncogene, GTPase): implicated via orthology, IEA based on Ras85D (Dme)
- LOC108644500 (intercellular adhesion molecule 3): marker via orthology, IEA based on Icam1 (Rno)
- cyp1a1 (cytochrome P450 family 1 subfamily A member 1): marker via orthology, IEA based on Cyp1a1 (Rno)

Further genes annotated to more specific terms (41):
acad9, actc1, alpk3, calm1, calm2, coa5, coa6, corin, elac2, fhod3, flnc, fnip1, klhl24, LOC100493121, LOC100495065, LOC100495212, LOC100495802, LOC100495968, LOC101730386, myh13, myh2, myh3, myh4, myh4l, myh7l,
myh8, myl10, myl11, myl2, myl3, myl7, myl9, myo6, myoz2, nexn, pln, prkag2, tcap, tpm1, trim63, ttn

Identifier: DOID:11984
Synonyms: hypertrophic cardiomyopathies; hypertrophic obstructive cardiomyopathies; hypertrophic obstructive cardiomyopathy
Parent terms: is a intrinsic cardiomyopathy; is a subvalvular aortic stenosis
Child terms with annotated genes: COX deficiency, infantile mitochondrial myopathy (4); immunodeficiency 93 (1); familial hypertrophic cardiomyopathy (50); infantile hypertrophic cardiomyopathy (1); nuclear type mitochondrial complex I deficiency 20 (1)
